# cellular response to carbohydrate stimulus

Organism: Drosophila melanogaster
Source: Gene Ontology annotations
Aspect: biological process
Evidence codes: IEP expression pattern

Any process that results in a change in state or activity of a cell (in terms of movement, secretion, enzyme production, gene expression, etc.) as a result of a carbohydrate stimulus.

Genes annotated directly (1):
- Lst (Limostatin): involved in, IEP PMID:25651184

Further genes annotated to more specific terms (16):
- ACC (Acetyl-CoA carboxylase)
- daw (dawdle)
- Dop1R1 (Dopamine 1-like receptor 1)
- DopEcR (Dopamine/Ecdysteroid receptor)
- FASN1 (Fatty acid synthase 1)
- FASN2 (Fatty acid synthase 2)
- Glys (Glycogen synthase)
- Gr43a (Gustatory receptor 43a)
- Ilp2 (Insulin-like peptide 2)
- meep (meep)
- Pdxk (Pyridoxal kinase)
- Pepck1 (Phosphoenolpyruvate carboxykinase 1)
- Pepck2 (Phosphoenolpyruvate carboxykinase 2)
- PICK1 (Protein interacting with C kinase 1)
- put (punt)
- Smox (Smad on X)

Identifier: GO:0071322
Parent terms: is a response to carbohydrate; is a cellular response to oxygen-containing compound
Child terms with annotated genes: cellular response to disaccharide stimulus (7); cellular response to monosaccharide stimulus (9)
